# posterior hypaxial muscle

Organism: Danio rerio
Source: Alliance of Genome Resources curated wild-type expression
Aspect: zebrafish anatomy

The posterior hypaxial muscle is an early-forming ventral body wall muscle, located immediately posterior to the fin and positioned like a chest muscle. Migratory muscle precursor from somites 4-7 using the middle and posterior stream contribute to the PHM. Stabilizes the sternohyoid during suction feeding.  Insertion point is on the cleithrum.

Genes expressed here (4):
- mylpfa (myosin light chain, phosphorylatable, fast skeletal muscle a): (Hatching:Long-pec, RNA in situ) PMID:32707087
- mylpfb (myosin light chain, phosphorylatable, fast skeletal muscle b): (Hatching:Long-pec, RNA in situ) PMID:32707087
- myod1 (myogenic differentiation 1): (Hatching:Long-pec, RNA in situ) PMID:31287821
- myog (myogenin): (Hatching:Long-pec, RNA in situ) PMID:31287821; (Hatching:Long-pec, RNA in situ) PMID:34435397

Identifier: ZFA:0005926
Synonyms: anterior hypaxial muscle ; ventral-most hypaxial muscle 
Parent terms: is a anatomical entity; is a hypaxialis
